Organism: Sus scrofa
Source: Gene Ontology annotations
Aspect: molecular function
Evidence codes: IEA electronic annotation

Genes annotated directly (3):
- SMAD6 (SMAD family member 6): enables, IEA
- I3LUB6: enables, IEA
- NODAL (nodal growth differentiation factor): enables, IEA

GO term: type I activin receptor binding
Binding to a type I activin receptor.
Identifier: GO:0070698
Parent terms: is a activin receptor binding
